GO0005388 calcium transporting atpase activity
Mus musculus, miEAA, miRWalk GO mature

microRNAs (11):
mmu-miR-7b-5p, mmu-miR-26a-5p, mmu-let-7b-5p, mmu-miR-15a-5p, mmu-miR-24-3p, mmu-miR-149-5p, mmu-miR-181a-5p, mmu-miR-19b-3p, mmu-miR-190a-5p, mmu-miR-301b-3p, mmu-miR-30e-5p
